# PABPC1

Organism: Homo sapiens
Source: Harmonizome dataset NURSA Protein-Protein Interactions
Set type: interacting protein
Association: protein-protein associations by co-occurrence of proteins in complexes recovered using IP-MS
Measurement: protein complex by immuno-precipitation followed by mass spectrometry

poly(A) binding protein, cytoplasmic 1. This gene encodes a poly(A) binding protein. The protein shuttles between the nucleus and cytoplasm and binds to the 3' poly(A) tail of eukaryotic messenger RNAs via RNA-recognition motifs. The binding of this protein to poly(A) promotes ribosome recruitment and translation initiation; it is also required for poly(A) shortening which is the first step in mRNA decay. The gene is part of a small gene family including three protein-coding genes and several pseudogenes.[provided by RefSeq, Aug 2010] (NCBI Entrez Gene Database, 26986)

Genes (3):
FIS1, VAC14, RPL26L1

Link: http://www.ncbi.nlm.nih.gov/gene/26986
